Gene list: Bevacizumab
Species: Homo sapiens
Database: Enrichr library PhenGenI Association 2021
Set type: genes mapped to variants associated with a trait
Resource: https://www.ncbi.nlm.nih.gov/gap/phegeni

Genes (19):
ADAT2 GAPDHP71 GRAMD1B KCNS3 MAML2 MIR124-1 MIR4493 MSRA NSG2 PARVB PFKFB3 PTPN4 RDH14 RPL27P7 RPL31P27 RPL34P25 SV2C TCP1P3 TGFBR2
